Organism: Homo sapiens
Source: miEAA, NPInter mature

microRNAs (25):
hsa-miR-195-3p hsa-miR-23a-3p hsa-miR-30a-3p hsa-miR-30d-3p hsa-miR-33a-3p hsa-miR-1257 hsa-miR-1283 hsa-miR-628-3p hsa-miR-130a-3p hsa-miR-204-5p hsa-miR-4287 hsa-miR-125b-2-3p hsa-miR-34c-3p hsa-miR-326 hsa-miR-376c-3p hsa-miR-23c hsa-miR-23b-3p hsa-miR-373-3p hsa-miR-137-3p hsa-miR-4307 hsa-miR-1910-5p hsa-miR-93-3p hsa-miR-607 hsa-miR-30e-3p hsa-miR-211-5p

microRNA set: ERLIN2
